plus-end kinesin complex
Bos taurus, Gene Ontology annotations

Any complex that includes a dimer of molecules from the kinesin superfamily and any associated proteins, and moves towards the plus end of a microtubule.

Identifier: GO:0005873
Parent terms: is a kinesin complex
Aspect: cellular component
Evidence codes: ISS sequence or structural similarity

Genes annotated directly (1):
- BORCS5 (BLOC-1 related complex subunit 5): colocalizes with, ISS
